Organism: Rattus norvegicus
Source: Reactome, Enrichment Map gene sets
Note: members projected from human orthologs

Genes (53):
- Ap2m1 (adaptor related protein complex 2 subunit mu 1)
- Sh3gl2 (SH3 domain containing GRB2 like 2, endophilin A1)
- Sptbn5 (spectrin, beta, non-erythrocytic 5)
- Lypla2 (lysophospholipase 2)
- Ezr (ezrin)
- Ap2a1 (adaptor related protein complex 2 subunit alpha 1)
- L1cam (L1 cell adhesion molecule)
- Itgb3 (integrin subunit beta 3)
- Dnm2 (dynamin 2)
- Clta (clathrin, light chain A)
- Sptb (spectrin, beta, erythrocytic)
- Itga9 (integrin subunit alpha 9)
- Mapk3 (mitogen activated protein kinase 3)
- Dnm1 (dynamin 1)
- Spta1 (spectrin, alpha, erythrocytic 1)
- Ap2a2 (adaptor related protein complex 2 subunit alpha 2)
- Msn (moesin)
- Sptbn2 (spectrin, beta, non-erythrocytic 2)
- Cltc (clathrin heavy chain)
- Itga2b (integrin subunit alpha 2b)
- Gap43 (growth associated protein 43)
- Rdx (radixin)
- Egfr (epidermal growth factor receptor)
- Csnk2a2 (casein kinase 2 alpha 2)
- Kif4a (kinesin family member 4A)
- Ap2s1 (adaptor related protein complex 2 subunit sigma 1)
- Sdcbp (syndecan binding protein)
- Sptan1 (spectrin, alpha, non-erythrocytic 1)
- Mapk1 (mitogen activated protein kinase 1)
- Sptbn1 (spectrin, beta, non-erythrocytic 1)
- Map2k2 (mitogen activated protein kinase kinase 2)
- Itgav (integrin subunit alpha V)
- Csnk2a1 (casein kinase 2 alpha 1)
- Numb (NUMB, endocytic adaptor protein)
- Pak1 (p21 (RAC1) activated kinase 1)
- Vav2 (vav guanine nucleotide exchange factor 2)
- Ap2b1 (adaptor related protein complex 2 subunit beta 1)
- Ank1 (ankyrin 1)
- Src (SRC proto-oncogene, non-receptor tyrosine kinase)
- Fgfr1 (Fibroblast growth factor receptor 1)
- Sptbn4 (spectrin, beta, non-erythrocytic 4)
- Kif4b (kinesin family member 4B)
- Ranbp9 (RAN binding protein 9)
- Map2k1 (mitogen activated protein kinase kinase 1)
- Rac1 (Rac family small GTPase 1)
- Itgb1 (integrin subunit beta 1)
- Dnm3 (dynamin 3)
- Ncam1 (neural cell adhesion molecule 1)
- Itga5 (integrin subunit alpha 5)
- Nfasc (neurofascin)
- Dpysl2 (dihydropyrimidinase-like 2)
- Nrp1 (neuropilin 1)
- Csnk2b (casein kinase 2 beta)

Pathway: L1CAM interactions
Identifier: 10184183
